Organism: Homo sapiens
Source: miEAA, miRPathDB GO Molecular function mature

microRNAs (2):
- hsa-miR-19a-3p
- hsa-miR-2909

microRNA set: phospholipid binding
